# GnRH Signaling Pathway

Organism: Rattus norvegicus
Source: PathWhiz, Enrichment Map gene sets
Note: members projected from human orthologs

Genes (41):
Actn4, Adcy1, Atf4, Cacna1c, Cacna1d, Cacna1f, Cacna2d2, Cacnb1, Camk2a, Cga, Egfr, Egr1, Elk1, Fshb, Gna11, Gnrh1, Gnrhr, Grb2, Hbegf, Hras, Itpr1, Jun, Lhb, Map2k1, Map2k3,
Map2k7, Map3k1, Map3k2, Mapk1, Mapk14, Mapk8, Mmp14, Mmp2, Plcb1, Pld1, Prkaca, Prkca, Prkcb, Raf1, Sos1, Src

Identifier: PW064816
